# MP_ABNORMAL_OVULATION

Organism: Mus musculus
Source: MSigDB 2026.2.Mm, Mammalian Phenotype Ontology

aberration in the release of an ovum from a rupturing Graafian follicle, normally regulated by a surge in luteinizing hormone

Members (93):
- Abhd2 (abhydrolase domain containing 2)
- Adamts1 (ADAM metallopeptidase with thrombospondin type 1 motif 1)
- Afp (alpha fetoprotein)
- Agpat1 (1-acylglycerol-3-phosphate O-acyltransferase 1)
- Agt (angiotensinogen)
- Ahr (aryl-hydrocarbon receptor)
- Ambp (alpha 1 microglobulin/bikunin precursor)
- Aqp4 (aquaporin 4)
- Aqp8 (aquaporin 8)
- Arhgdia (Rho GDP dissociation inhibitor alpha)
- Bmi1 (Bmi1 proto-oncogene, polycomb ring finger)
- Bmp15 (bone morphogenetic protein 15)
- Camk4 (calcium/calmodulin-dependent protein kinase IV)
- Ccnd2 (cyclin D2)
- Cebpb (CCAAT/enhancer binding protein beta)
- Cftr (CF transmembrane conductance regulator)
- Cga (glycoprotein hormones, alpha subunit)
- Cpeb3 (cytoplasmic polyadenylation element binding protein 3)
- Crybb2 (crystallin, beta B2)
- Csf1 (colony stimulating factor 1 (macrophage))
- Csf2 (colony stimulating factor 2 (granulocyte-macrophage))
- Cyp19a1 (cytochrome P450, family 19, subfamily a, polypeptide 1)
- Cyp27b1 (cytochrome P450, family 27, subfamily b, polypeptide 1)
- Ddr2 (discoidin domain receptor family, member 2)
- Edn2 (endothelin 2)
- Eef2k (eukaryotic elongation factor-2 kinase)
- Efna5 (ephrin A5)
- Egr1 (early growth response 1)
- Ercc2 (excision repair cross-complementing rodent repair deficiency, complementation group 2)
- Esr1 (estrogen receptor 1 (alpha))
- Esr2 (estrogen receptor 2 (beta))
- Fancl (Fanconi anemia, complementation group L)
- Fkbp4 (FK506 binding protein 4)
- Fshr (follicle stimulating hormone receptor)
- Gas2 (growth arrest specific 2)
- Gata4 (GATA binding protein 4)
- Ggt1 (gamma-glutamyltransferase 1)
- Ghr (growth hormone receptor)
- Gja1 (gap junction protein, alpha 1)
- Gja4 (gap junction protein, alpha 4)
- Gnrhr (gonadotropin releasing hormone receptor)
- Gpr149 (G protein-coupled receptor 149)
- Hr (Hr, lysine demethylase and nuclear receptor corepressor)
- Il33 (interleukin 33)
- Inha (inhibin alpha)
- Irs2 (insulin receptor substrate 2)
- Kdm3b (KDM3B lysine (K)-specific demethylase 3B)
- Kiss1r (KISS1 receptor)
- Lepr (leptin receptor)
- Lipc (lipase C, hepatic type)
- Lsm14b (LSM family member 14B)
- Mfsd12 (major facilitator superfamily domain containing 12)
- Mst1r (macrophage stimulating 1 receptor (c-met-related tyrosine kinase))
- Ncoa3 (nuclear receptor coactivator 3)
- Nhlh2 (nescient helix loop helix 2)
- Nos1 (nitric oxide synthase 1, neuronal)
- Nos3 (nitric oxide synthase 3, endothelial cell)
- Npc1 (NPC intracellular cholesterol transporter 1)
- Nr1h3 (nuclear receptor subfamily 1, group H, member 3)
- Nr2c2 (nuclear receptor subfamily 2, group C, member 2)
- Nr5a1 (nuclear receptor subfamily 5, group A, member 1)
- Nrip1 (nuclear receptor interacting protein 1)
- Ntmt1 (N-terminal Xaa-Pro-Lys N-methyltransferase 1)
- Oas1d (2'-5' oligoadenylate synthetase 1D)
- Olfm1 (olfactomedin 1)
- Pabpc1l (poly(A) binding protein, cytoplasmic 1-like)
- Pappa (pregnancy-associated plasma protein A)
- Pde4d (phosphodiesterase 4D, cAMP specific)
- Pgr (progesterone receptor)
- Prkaa1 (protein kinase, AMP-activated, alpha 1 catalytic subunit)
- Prlr (prolactin receptor)
- Ptger2 (prostaglandin E receptor 2 (subtype EP2))
- Ptgs2 (prostaglandin-endoperoxide synthase 2)
- Ptx3 (pentraxin related gene)
- Rnf111 (ring finger protein 111)
- Rspo2 (R-spondin 2)
- Sgpl1 (sphingosine phosphate lyase 1)
- Sh2b1 (SH2B adaptor protein 1)
- Sirt1 (sirtuin 1)
- Six6 (sine oculis-related homeobox 6)
- Taf4b (TATA-box binding protein associated factor 4b)
- Tbpl2 (TATA box binding protein like 2)
- Tent5b (terminal nucleotidyltransferase 5B)
- Tm9sf5 (transmembrane 9 superfamily member 5)
- Tmco1 (transmembrane and coiled-coil domains 1)
- Tnfaip6 (tumor necrosis factor alpha induced protein 6)
- Trp73 (transformation related protein 73)
- Tshr (thyroid stimulating hormone receptor)
- Ubb (ubiquitin B)
- Wt1 (WT1 transcription factor)
- Ybx2 (Y box protein 2)
- Zp2 (zona pellucida glycoprotein 2)
- Zp3 (zona pellucida glycoprotein 3)

Exact source: MP:0001928
